# cap-dependent translational initiation

Organism: Dictyostelium discoideum
Source: Gene Ontology annotations
Aspect: biological process
Evidence codes: IEA electronic annotation

The process where the cap structure, composed of a 7- methylguanosine (m7G) group and associated cap-binding proteins, located at the 5' end of an mRNA molecule, which serves as a molecular tag that marks the spot where the 40S ribosomal subunit, is recruited and will then scan in a 5' to 3' direction until an AUG codon is encountered in an appropriate sequence context to initiate mRNA translation.

Genes annotated directly (1):
- eif3d (eIF-3 zeta): involved in, IEA

Identifier: GO:0002191
Parent terms: is a cytoplasmic translational initiation
